GSK2344444
Homo sapiens, Probes & Drugs

Targets (8):
- PIK3CB (phosphatidylinositol-4,5-bisphosphate 3-kinase catalytic subunit beta): inhibitor; biochemical pActivity 7.87; cellular pActivity 8.34
- MTOR (mechanistic target of rapamycin kinase): biochemical pActivity 5.2
- PIK3CD (phosphatidylinositol-4,5-bisphosphate 3-kinase catalytic subunit delta): inhibitor; biochemical pActivity 7.7
- MAP2K1 (mitogen-activated protein kinase kinase 1): inhibitor; biochemical pActivity 5.65
- PIK3CG (phosphatidylinositol-4,5-bisphosphate 3-kinase catalytic subunit gamma): biochemical pActivity 6.8
- NQO1 (NAD(P)H quinone dehydrogenase 1): inhibitor; biochemical pActivity 5.81
- PIK3CA (phosphatidylinositol-4,5-bisphosphate 3-kinase catalytic subunit alpha): biochemical pActivity 6.4
- MAP2K2 (mitogen-activated protein kinase kinase 2): inhibitor; biochemical pActivity 5.74
